cytidylyltransferase activity
Bos taurus, Gene Ontology annotations

Catalysis of the transfer of a cytidylyl group to an acceptor.

Identifier: GO:0070567
Parent terms: is a nucleotidyltransferase activity
Child terms with annotated genes: choline-phosphate cytidylyltransferase activity (2); ethanolamine-phosphate cytidylyltransferase activity (1); phosphatidate cytidylyltransferase activity (3); CCA tRNA nucleotidyltransferase activity (1); N-acylneuraminate cytidylyltransferase activity (1); D-ribitol-5-phosphate cytidylyltransferase activity (1); N-glycolylneuraminic acid (Neu5Gc) cytidylyltransferase activity (1); keto-deoxynonulosonic acid (KDN) cytidylyltransferase activity (1); CCACCA tRNA nucleotidyltransferase activity (1)
Aspect: molecular function
Evidence codes: IEA electronic annotation; ISS sequence or structural similarity

Genes annotated directly (1):
- CRPPA (CDP-L-ribitol pyrophosphorylase A): enables, IEA; ISS

Further genes annotated to more specific terms (8):
CDS1, CDS2, CMAS, PCYT1A, PCYT1B, PCYT2, TAMM41, TRNT1
